# amyotrophic lateral sclerosis type 15

Organism: Homo sapiens
Source: GenCC gene-disease validity submissions

Genes (1):
- UBQLN2 (ubiquilin 2): moderate (x-linked, Ambry Genetics); definitive (x-linked, ClinGen) PMID:15147878 PMID:21857683; strong (x-linked, Genomics England PanelApp); strong (x-linked, Labcorp Genetics (formerly Invitae)) PMID:2477154 PMID:21857683

Identifier: MONDO:0010459
